microRNA set: KBTBD7
Species: Homo sapiens
Database: miEAA, miRTarBase mature

microRNAs (7):
hsa-miR-4677-3p, hsa-miR-21-5p, hsa-miR-877-3p, hsa-miR-2681-5p, hsa-miR-4652-3p, hsa-miR-4679, hsa-miR-4743-3p
